Organism: Homo sapiens
Source: Harmonizome dataset GO Molecular Function Annotations 2015
Set type: molecular function

Genes (22):
ABCC11, ANKH, SLC17A7, SLC20A1, SLC20A2, SLC25A17, SLC25A19, SLC25A24, SLC25A33, SLC25A36, SLC25A42, SLC25A6, SLC35A1, SLC35A2, SLC35A3, SLC35A5, SLC35B1, SLC35B2, SLC35B4, SLC35D1, SLC35D2, SLC37A4

Gene list: phosphate transmembrane transporter activity
Catalysis of the transfer of phosphate from one side of the membrane to the other. (Gene Ontology, GO_1901677)
Link: http://amigo.geneontology.org/amigo/term/GO:1901677
